Organism: Caenorhabditis elegans
Source: WormEnrichr library GO Molecular Function AutoRIF Predicted zscore
Set type: genes predicted for the term from their co-expression with genes already linked to it

Genes (200):
aap-1, afd-1, ama-1, ani-1, apc-17, apr-1, asd-1, athp-2, atm-1, attf-2, attf-3, B0511.12, baz-2, bet-1, bet-2, bltp-2, brf-1, C06A5.3, C32D5.10, C50F2.2, C52B9.8, cam-1, capg-1, cbp-1, ccr-4,
cdc-25.2, cdh-4, cdl-1, ced-4, ced-9, ceh-38, ceh-44, ceh-58, cfp-1, chd-1, chd-3, chd-7, cip-2A, citk-1, citk-2, cls-3, cnt-2, coh-1, csb-1, csk-1, cyk-4, daf-1, daf-18, dcap-2, dip-2,
dog-1, dpff-1, dpy-21, dpy-27, dpy-28, ebax-1, efn-4, egl-27, emb-5, epc-1, F12F6.1, F31A3.5, F46H5.4, F59E12.9, fcd-2, gei-4, gei-6, gon-4, hcp-6, hel-1, him-1, hmp-1, hmp-2, hmr-1, hrpa-1,
hsf-1, htz-1, icp-1, ing-3, isw-1, jhdm-1, jmjd-1.2, jmjd-2, K10C3.4, kin-18, lag-1, lat-1, let-418, let-502, let-526, let-711, lex-1, lgl-1, lin-13, lsd-1, lsy-12, lsy-22, mab-20, maco-1, mbk-2,
mcd-1, meg-2, mel-11, mes-3, mes-4, mig-38, mrck-1, mrg-1, mtm-3, nfi-1, nhr-20, noca-1, nono-1, npp-10, npp-3, npp-8, nrd-1, nyn-2, pbrm-1, pcmd-1, phf-10, picc-1, pig-1, pis-1, pola-1,
pole-1, pop-1, ppm-1.D, pqe-1, pqn-21, pqn-41, pqn-59, pqn-65, pqn-80, pqn-87, prp-8, R09F10.3, rad-54.L2, rbr-2, rgr-1, rig-4, rin-1, sam-10, sax-3, sax-7, scc-1, scc-3, set-16, sftb-1, sin-3,
smc-3, smc-4, smk-1, snpc-4, snrp-200, sop-2, sop-3, spat-3, spr-5, src-1, srgp-1, ssl-1, sup-17, supr-1, sur-2, swsn-1, swsn-4, swsn-7, T09B4.5, taf-2, tag-266, tam-1, ten-1, thoc-2, tol-1,
top-1, top-2, tra-2, tres-1, trpp-9, trr-1, ttc-17, ubr-5, unc-40, unc-61, unc-71, unc-84, vab-1, W05H9.2, wdr-20, wnk-1, xpo-1, Y119C1A.1, Y50D4C.6, Y79H2A.3, ZC53.1, zen-4, zfp-1, znf-236, ztf-8

Gene list: pre-mRNA binding (GO:0036002)
